Organism: Rattus norvegicus
Source: miEAA, miRWalk GO mature

microRNAs (1):
- rno-let-7d-5p

microRNA set: GO0006665 sphingolipid metabolic process
